Blindness and low vision
Homo sapiens, Enrichr library PheWeb 2019

Set type: genes mapped to variants associated with a trait
Resource: http://pheweb.sph.umich.edu/

Genes (10):
TAX1BP1, SOX6, OR10A6, CTC-786C10.1, AC093802.1, KLF12, LAMC1, RGS3, GRB14, PCSK5
